Organism: Nakaseomyces glabratus CBS 138
Source: Gene Ontology annotations
Aspect: biological process
Evidence codes: IEA electronic annotation

Genes annotated directly (1):
- CAGL0I05390g: acts upstream of or within, IEA

GO term: negative regulation of protein import into nucleus
Any process that stops, prevents, or reduces the frequency, rate or extent of the movement of proteins from the cytoplasm into the nucleus.
Identifier: GO:0042308
Synonyms: down regulation of protein import into nucleus; down-regulation of protein import into nucleus; downregulation of protein import into nucleus; negative regulation of protein import into cell nucleus; negative regulation of protein transport from cytoplasm to nucleus; negative regulation of protein-nucleus import
Parent terms: is a regulation of protein import into nucleus; is a negative regulation of nucleocytoplasmic transport; is a negative regulation of intracellular protein transport; is a negative regulation of protein localization to nucleus
Regulates: negatively regulates protein import into nucleus
